SCAF11 (Homo sapiens): relations recorded in MSigDB transcription factor motif sets

SCAF11 has its expression controlled by CEBPA; DBP; NF1; NRF1; SPI1.